Transcription factor: TCF4 (transcription factor 4)
Species: Homo sapiens
Database: ChEA3 tissue library, circulatory
Content: genes co-expressed with the factor in samples of this tissue

Co-expressed genes (300):
NFIB, ELK4, PLEKHA1, CHD7, ELMO1, TACC1, ARL5A, ZNF678, LCORL, EPB41L4A, MGAT4A, PHACTR2, ZDHHC21, FCHO2, ICE2, RPS6KA3, PEX26, BAZ2B, PDS5B, MBTD1, FRYL, ITSN2, MAP3K1, ARPP19, DDX17,
PHIP, DDX6, MTF2, TIA1, HMBOX1, KALRN, NCOR1, FGD4, SSH2, DGKH, CACUL1, PANK3, CELF1, POU2F1, NFAT5, SANBR, RFX3, DCP2, RNF152, RAD51D, AFDN, ZNF254, MEF2C, CTDSPL2, ATAD2B,
HAPSTR1, RC3H2, ARHGEF12, MAPK8, GPBP1L1, USP31, TRDMT1, CFAP54, STAU2, LRIG2, QKI, NPAT, SH3BGRL2, VPS13C, PTPN4, ZC3H11A, BMPR2, ZMYM2, ROCK2, PTBP3, DISC1, UTRN, NLK, RAPGEF5, TMEM170B,
FOXO1, ZNF708, AFF1, MAST4, NCBP3, BTBD3, ZNF8, CNKSR3, TRIM33, ZNF43, PROX1, MATR3, USF3, ATRX, CDC42BPA, STARD9, ATOSA, MED28, GAB3, WDFY3, SLF2, SMAD2, TAF8, ZNF445, SHROOM4,
TJP1, FAM241A, STRN, ZNF587, MOB1A, ZBTB44, PDS5A, ZNF100, CNOT6L, LCOR, RP11-277I20.2, PCM1, ARID1B, RREB1, CFLAR, AGO3, POC1B, TAOK1, TMOD3, STARD8, BPTF, CBR4, AAK1, TTC7B, UBXN7,
LIMD1, DENND6A, MBNL1, SMAD4, RNF38, PBRM1, DIAPH2, ATE1, HOOK3, USP49, OCLN, RPS6KA5, RSPRY1, MRTFB, DYRK1A, ATF7IP, ZNF33B, GARRE1, LRRC57, NR2C2, NUDT3, ZNF75D, ARID2, N4BP2, SFT2D2,
NFATC3, PRR14L, RAP2A, PUM2, ZNF431, RLIMP1, SOS2, AGO4, PRKD3, ODF2L, DICER1, PAPOLA, PHF20L1, CREB1, RBM12B, SEMA6A, NFIA, INO80D, RNF169, ZFP14, OPHN1, RC3H1, KAT6A, ZNF562, EYS,
LPAR6, MYO5C, ARFGEF1, UBN2, YPEL2, TASOR, CBX5, PTEN, ZNF714, PPFIBP1, INO80C, DIP2A, GAPVD1, CTPS2, TCAF2, KATNBL1, DCAF16, SPRY3, CEP68, ZNF207, ALG10B, MCM9, EIF4E3, RESF1, TNRC6B,
CLASP2, SCAF11, ZNF280D, GAB1, DOCK9, RBM26, ARL5B, CENPC, PLEKHA8, PELI1, RIF1, RP11-382A20.3, HNRNPRP1, NAA16, TFPI, TBC1D5, PFN1P2, KRABD5, DENND4C, ELF2, NIPBL, ZBTB20, APOL4, LRCH3, GCNT2,
PLEKHG1, SYTL4, AC008072.1, PHYKPL, YTHDC2, FRMD4B, DNAJB14, SUGT1, BMP2K, ABRAXAS1, ARL15, ARPIN, SPATA6L, KMT2C, RALGAPA2, PTPRG, SNRK, MYORG, SCAI, PAPOLG, ATP8A1, CCP110, CASD1, PIKFYVE, ABI2,
ZYG11B, NHLRC2, RP11-381O7.3, BNIP2, MTRNR2L8, POGZ, RP11-311B14.1, NUFIP2, ZNF347, MMS22L, TMEM170A, SMG1P1, FNBP1L, MSL2, MACF1, C4orf36, ZNF765, CCDC88A, RP11-226E21.4, ZNF440, DPP8, POU5F2, ARHGAP28, RP11-124L9.1, ZNF791,
MAPK6P3, ZNF451, PTPRE, BTBD7, ETNK1, NDUFB5P2, PUS10, MYO15B, COX18, NEDD9, THSD7A, SKIL, CLMN, EEF2K, ZNF486, CRLF3, TRIM13, CHD1, CCDC125, FNDC3A, FNTA, ANKRD36BP2, MYCBP2, LMBR1, MRPL42
